Structure: embryonic/larval rectum
Species: Drosophila melanogaster
Database: Alliance of Genome Resources curated wild-type expression
Description: Posterior-most portion of the embryonic/larval alimentary canal, terminating in the anus.
Identifier: FBbt:00001892
Synonyms: larval rectum
Parent terms: is a rectum; is a posterior ectoderm derivative; part of embryonic/larval hindgut
Child terms with annotated genes: embryonic/larval anus (12)

Genes expressed here (3):
- byn (brachyenteron): (embryonic stage 14, in situ reporter) PMID:33213520; (third instar larval stage, in situ reporter) PMID:33213520
- knrl (knirps-like): (embryonic stage 14, RNA in situ) PMID:22252491
- otp (orthopedia): (embryonic stage 14, RNA in situ) PMID:33213520; (third instar larval stage, in situ reporter) PMID:33213520; 1 more

Further genes annotated to more specific terms (12):
NKCC, Gdap1, tsh, Plod, Srrm1, hry, ap, arm, dsb, kcc, bab1, tnc
